Organism: Homo sapiens
Source: ChEA3 tissue library, upper GI
Content: genes co-expressed with the factor in samples of this tissue

Co-expressed genes (299):
CDH1, DHCR24, TUBA4A, ULBP2, CARD11, UGT1A6, ZNF410, TUBA1C, ANXA8L1, ACTG1P3, HCAR3, AC093616.4, PHB1P9, RP4-669L17.8, GJB5, KCNJ4, AL589743.1, BCR, PRDX1, GTF2IP14, TAP1, KRT80, FBXL19, P4HB, CDCP1,
HCAR2, RP11-435F17.3, SPINT1, E2F4, TMEM139, SLCO4A1, RP11-456N14.6, FBXW10B, RIPK4, HCG4P7, PRDX1P1, SH3BP1, FADD, ACTG1P1, OAS1, GALNT2, RBAK-RBAKDN, SAA1, ARHGDIA, ANXA8, CKS1BP3, FURIN, RP11-496I2.5, MTHFD1P1, GJB3,
MAZ, ZBTB45P2, TNFRSF10B, FKBP4, CSAG3, BAHD1, LAMB3, FDPS, RCC1, TFRC, CLDN1, ALG1L9P, ALDH1A3, CTC-471F3.5, TGFA, F11R, ISY1-RAB43, ANKRD18EP, FLNB, PAX9, CSAG1, STEAP3, KRT87P, RAB1B, KRT7,
COCH, RP4-730K3.3, OPLAH, SLC28A3, RIOX1, SMPDL3B, MYLK2, IFNWP19, POLDIP2, KCTD11, NOMO1, RP11-752G15.4, MAPKBP1, MAFA, KRT3, RAET1G, HNRNPA1P33, CTA-246H3.8, LY6K, RP11-27I1.4, SUV39H1, HCG4B, PCBP2, TNFRSF10A, RAB11FIP5,
NBEAP3, TBC1D3B, CYP27B1, CYP4F23P, NDUFV2P1, RCC2, ADORA1, GABRP, NOMO2, FLII, MYH9, AP1B1, TNFAIP1, GAPDHS, APOBEC3B, ANKRD18B, SELENON, AC068279.3, BMS1, FAM91A1, ITGB4, AC093724.2, LA16C-60H5.7, PTPRF, KIAA0040,
HYOU1, NT5C1B, CBR3, TBC1D2, MAL2, VDR, SMURF1, BCAR3, BDKRB2, KRT8P46, RHOF, TINCR, OS9, API5, ALDH3B2, RHOBTB2, RP11-274B21.2, ACTG1P10, DUXAP9, ANXA2, AHCY, MALL, HNRNPA1P35, CPSF1P1, PYGL,
RP11-146B14.1, EIF6, ME1, SPDYE2B, ITGA3, RASGRP1, EHD4, TP53TG3D, ASS1P1, KRT18P7, ZBTB45P1, CTB-75G16.1, CEL, AGRN, GPS2P1, FAM91A3P, FMO2, CDRT15P1, NLRP3P1, GPR78, CICP16, LMO7, ARHGEF5, JAG2, PDPK2P,
TFAP2A, SPTLC1, KRT8P3, RAET1L, LY6D, DUX4L50, PCED1B, CTD-2331H12.5, CD101, MUC22, KRT18P34, MT1X, DUXAP8, HCG4P3, CYP4F29P, ULK4P2, TRIM17, COXFA4L3, LRRC37A6P, GLUD1, CYP19A1, OVOL1, HNRNPA1P7, ZFY, RP11-50E11.2,
RP11-170L3.4, TUBA3D, PROSER2, EIF2S3, LLNLF-176F2.1, CAPN1, ADGRG1, RNF2P1, LRRC37A15P, FAM25G, SCD, OR5E1P, SPDYE2, LDHAL6B, IL22RA1, RP11-486O13.5, DPP3, RP11-723O4.3, AC243587.1, HMGN2P5, IGHE, ZBTB32, LGALS9B, SPTLC1P1, NQO1,
GALNT14, MYO1E, DIAPH1, HTATIP2, AK4, ADAD2, DPYS, MX1, RP11-740N7.4, CD59, CTC-250P20.2, CDH3, KRT86, RP11-346M5.1, CALML3, PIEZO1, RNASE7, EIF4BP2, XXBAC-BPG181B23.6, FDPSP7, TMBIM1, VCP, SORD2P, IL9RP3, PSMD2,
CACNA1S, CDRT15, LBP, CHMP4B, TSPEAR, BMS1P3, HNRNPCP7, OR5BA1P, RP11-64D22.5, CLCA3P, CDK3, PITRM1, DLST, CAP1, KRT18, NBPF7P, RP11-250H24.2, C3orf80, C6orf47, RP11-55J15.2, SAA2-SAA4, SLX1B, RP11-343C2.9, ST13P4, RP11-404P21.9,
ABTB2, PLAU, LRRC8A, RP11-495P10.10, KRT23, AKT1, ESYT1, LGALS9C, ADAM21, ZBED1, FAM25BP, LBX2, HGS, RP11-262H14.11, AC012501.3, RP11-73B2.6, PDXDC1, MYOF, TUBB8B, TRIM16, CTD-2575K13.6, TPRG1, TAGLN2, TUBBP5

Transcription factor: IRF6 (interferon regulatory factor 6)
